schizophrenia
Homo sapiens, Harmonizome dataset DISEASES Text-mining Gene-Disease Association Evidence Scores

A major psychotic disorder characterized by abnormalities in the perception or expression of reality. It affects the cognitive and psychomotor functions. Common clinical signs and symptoms include delusions, hallucinations, disorganized thinking, and retreat from reality.. A severe emotional disorder of psychotic depth characteristically marked by a retreat from reality with delusion formation, HALLUCINATIONS, emotional disharmony, and regressive behavior. (Experimental Factor Ontology, EFO_0000692)

Set type: disease
Association: gene-disease associations from automated text-mining of biomedical literature
Measurement: association by text-mining

Genes (1246):
NRG1, DRD2, DISC1, DTNBP1, COMT, DRD3, GRM2, ZNF804A, BDNF, PVALB, DAO, DAOA, RGS4, HTR1A, GAD1, RELN, GRM3, DRD4, CHRNA4, HTR2A, PNP, CHRNA7, GRM5, NRXN1, SLC6A4,
ERBB4, PDE10A, PRODH, GRIN2B, CHRFAM7A, HTR2C, NTS, CACNA1C, SYN3, CNR1, GRIA1, DRD1, GRIN2A, CYP2D6, TH, CYP2D7, ZDHHC8, GABRB2, FGA, PDE4B, SLC6A3, FOS, PIP4K2A, KCNN3, ANK3,
SRR, TSNAX, GAD2, SYN2, TAAR6, LRRTM1, CCK, TPH1, DBH, NRGN, SLC17A7, TAP1, MIR137, MAOA, NRG3, NDEL1, CYP1A2, GRIN2D, NPAS3, GRIN1, GRIK1, HTR3A, NPEPPS, CPLX1, PPP3CC,
CALY, NPS, S100B, GRIN2C, CPLX2, GRIA2, NDE1, GRIK4, GRIK3, SLC6A1, CALB1, DAD1, HRH3, MAP6, HOMER1, DRD5, INS, SLC18A2, TBX1, PPP1R1B, MTHFR, NPY, TPH2, CLINT1, AKT1,
SYNGR1, IMPA2, GRM1, PPP1R9B, CA4, FZD3, AADAT, TAAR1, SLC1A1, SLC18A1, DPYSL2, NGF, CALB2, ARVCF, NDUFV2, SLC1A2, EGR3, PDLIM5, SLC6A2, PRL, PICK1, ACHE, CSMD1, UHMK1, NOTCH4,
GRM4, QKI, SYP, PLXNA2, SP4, MFGE8, HTR5A, TACR3, PCM1, CHRM1, CMYA5, ACSL6, ANKK1, DGCR8, GRID1, CNP, PPIG, SLC1A3, GPR85, NR4A2, PLA2G4A, TCF4, HTR3B, HTR6, HINT1,
FXYD6, LEP, LRRTM2, HRAS, MYT1L, YWHAH, CYFIP1, GRIA4, POMC, SOD2, VIPR2, NTF3, SLC17A6, FEZ1, ADRA2A, NTNG2, ABCA13, CCKAR, TRANK1, IPO5, SNAP25, BRD1, DLG4, GRM7, CNTNAP2,
CRH, SULT4A1, GSK3B, MOBP, GRIN3A, RAPGEF6, DDC, MAOB, DGCR6, PLA2G4C, OLIG2, DNMT1, BLOC1S5, CREB1, NLGN2, NTNG1, NKAPL, SNAP23, PAFAH1B1, GRIA3, AHI1, PDE4A, SHANK3, SLC1A6, SNRNP70,
OXT, TRH, ARRB2, ADRA1A, SLC12A2, CHRNB2, WBP1L, CHAT, GRIN3B, APOD, CORT, PCDH11X, PLA2G1B, ITIH3, ADNP2, ZKSCAN4, SST, NCS1, SYN1, OXTR, KIAA0513, BCHE, DLG1, IL6, CSF2RB,
NALCN, MDGA1, PRG4, FOLH1, TAC1, PCDH12, GNB1L, TNIK, DLG3, GCLC, KMO, ARC, PREP, DGKH, GABRA1, DLGAP3, ADORA2A, BPI, VGF, APPL1, NRXN3, NPAS1, ESS2, GAP43, CLOCK,
APOE, DCXR, CALM1, IFT54, H2BC11, IL2, PCNT, HTR7, CROCC, RTN4R, PLCB1, RTN4, DBI, UFD1, SRPX2, HTR1B, CNTNAP5, MAP2, DGCR2, KALRN, HIVEP2, ADCYAP1, CTXN3, CHGB, MIR346,
ALDH3B1, SDF4, CALM2, LHX6, RSRC1, PIK3C3, GPRIN2, YWHAE, MBP, GPX1, AUTS2, KPNA3, ADCY2, CALM3, GRIK5, SLC6A9, TNF, UPF3B, GPRIN3, CCKBR, NCAN, TRIM26, PGBD1, XKR4, LYRM4,
HCRT, KYAT3, MLC1, NRXN2, GRM8, RGS2, GPX5, PDYN, GPX4, ARRB1, GLUL, DDO, NLGN1, NTSR1, AHSG, GNAL, SYT11, JMJD7-PLA2G4B, PCDH11Y, ADRA2C, TNXB, IL1B, EGR4, RGS9, GPR50,
ADNP, PLA2G4B, ERBB3, CHRNA2, CCDC68, PENK, ADRA1D, MEGF10, GPR88, DLGAP1, GABRA6, HMOX2, TNXA, PCLO, NR3C1, DLX1, CAMK2G, GABRR2, IMPA1, VRK2, NRG2, TIMELESS, RIC3, SEPTIN5, BLOC1S3,
GABRA4, VLDLR, HTR1D, HSPA1B, CDC42EP4, MPC2, DORIP1, MOXD1, APOL5, ZNF480, TSNARE1, RETREG2, SYNDIG1, LMAN2L, NECAB1, FAAH, ETNPPL, SLC1A4, VSNL1, NRCAM, PLLP, CTNNA2, DOC2A, DTNB, CNNM2,
HTR4, HLA-C, NCAM1, HTR3D, SLC1A5, STON2, ASTN2, APP, OR2K2, FAM91A1, PHETA1, AAMDC, LRRC4B, CCDC3, ZKSCAN2, SAP25, INTS4, HP1BP3, GHRL, CCDC149, CCDC60, SEZ6, SNX29, ATF7IP2, MINDY2,
INSIG2, ZNF385D, GABRG2, TENM4, SOX10, KCNS3, NSF, FYN, ASTN1, NTAN1, PAWR, TAAR2, CCDC86, GCLM, IL2RB, SLC23A3, GNAO1, CAMK2A, SLC18A3, FABP7, CAT, HLA-A, GABRR1, APOL1, MECP2,
ST8SIA2, CHRM4, IDO1, IL3RA, SNAPIN, FOXP2, ZBED4, PHYKPL, DAGLB, RHOBTB3, MCHR1, NDST3, DNMT3B, STXBP1, BLOC1S1, CDC42SE2, FLNA, F10, ARHGEF11, FGD1, SYT4, RNF17, RXFP3, GABBR1, SRGAP3,
DIXDC1, SERPINA3, SRGAP2, TFIP11, PIK3C2A, IFITM3, DAGLA, LXN, KAT5, ITGA2, DYNC2I1, TRIM10, PI4KA, GSC2, B4GALNT2, AP3M1, SIGMAR1, RBM10, MDH1, CRP, CSF2RA, GSTT2, SLC32A1, HSPA1A, HDAC9,
PDE4D, LY96, OPRM1, RBFOX3, LRRC7, SULT2B1, FOSB, CABP1, ALDH1L1, GSTT2B, CTNNA3, OFCC1, EGR2, GFRA2, GABRA2, AVP, HCRTR1, ELP1, PLEKHA6, GLT8D1, MTIF2, SLC6A5, HRH1, GFAP, RGS10,
CYP2C19, CNTF, ADAMTSL3, CP, KCNJ4, CACNB2, DLST, GRID2, SYNGAP1, DCLK2, KCNQ2, GABRB1, CRMP1, KCNAB1, ABCB1, LSAMP, RAI1, FBXW2, SLC7A10, CACNG5, HAPLN2, CYP3A4, BACE1, SHANK1, NDUFS1,
GLS2, FABP3, C2orf80, STX7, LDLRAD4, RBP2, COMTD1, KIF17, NDUFS4, MAB21L1, FAM174B, H3-7, ZNF507, NOS1AP, DPYS, CHMP1A, MCTP2, TUBGCP5, TDO2, DEFB1, IL1RN, HAPLN4, CNIH1, NPAS4, TBR1,
H3-3B, H3-3A, SLC12A5, GPHN, GAN, SLC25A27, NAA50, RAC1, APOBEC3C, PRKAB2, TRMT2A, FIGN, TAF1L, NXPH1, ST8SIA4, CHI3L1, PTK7, GLS, GABRB3, SRRT, MSS51, EHMT1, NTRK3, AMY1C, AMY1A,
AMY1B, HLA-DQB1, RNASE2, GRIK2, PDE7B, RAB3A, IL2RA, PLP1, MDH2, NEUROD2, TTLL11, DNAH8, ENAH, DOCK4, CNIH4, WIZ, EIF4G3, ARK2C, RNF144A, SLC6A13, FTO, KCNH1, KCNH2, PCDHB4, DVL3,
PIK3C2G, PTGS2, TOMM70, ARK2N, VAMP1, SLC17A8, ABAT, KCNC1, AKAP5, LRFN4, IFT22, NPSR1, PSD, AVPR1A, NDUFS7, GRIP1, SARM1, SIRPB1, VAPA, SRCIN1, GLRA2, SLC25A18, GAS2L1, MYT1, FTCD,
ZFR2, JMJD6, POM121L2, DCX, PITX3, CGNL1, ATP2A2, NEK4, RAC3, WAC, KCNN1, SELENBP1, IRS4, FOXJ2, NAPG, ESR1, HMBS, SNX31, KCNQ5, UGT1A4, SEL1L3, LY6H, HSPA1L, RASD2, KDM5C,
LINC02694, TAS2R38, CAP1, GABBR2, DNAAF11, HTR1E, AMBRA1, LRRTM4, TLR3, GNB3, DNAJC9, MAG, ENKUR, APOL2, GLO1, ZNF74, DYNLL2, PPP6R1, SULT6B1, COX18, TRIM15, WEE2, SLC29A4, NRN1, CEACAM21,
PER3, PRSS16, SDSL, MAD1L1, SMUG1, LRP8, DVL2, CPZ, PLSCR4, GABRR3, PTGFRN, PPP3CB, CAMK2B, PBRM1, SHMT1, TACR1, DCTN5, SHMT2, MAP3K3, DDX60L, PI4K2B, RORB, TYROBP, AKAP9, MAPT,
NDUFS3, ZDHHC12, OR1A1, MGLL, BMAL1, ACE, LRP12, GABRP, LHX5, EIF4ENIF1, TRIM40, CA1, PPP3CA, TES, NCOA7, ZC3H13, EED, DCLK1, CLEC19A, NTN1, HCAR2, ADRB3, IGSF9, PER1, MAP4,
DKK4, HAPSTR1, IL10, PPP2R2B, GPSM3, ENO2, MED15, GRK6, PPP1R3F, POM121L7P, DBN1, CAPN14, VIP, FEV, EN2, HOPX, PCDH9, FKBP5, GATC, CACNG2, HSPA9, SHANK2, MYO16, PAF1, CYP2C9,
SCGB1A1, ITIH1, PRKAB1, HCFC2, CNIH2, IFITM2, GHR, HDAC4, ATF5, SYT1, FBXO2, EML5, SBNO2, NAPEPLD, CELF3, RTKN2, ADK, PORCN, MIR185, ST8SIA6, R3HDML, YWHAG, ACTB, HDAC1, ASCL1,
AKR7A2, NGFR, PRRC2A, ARSA, NIPA2, MARCKS, CSN1S1, GUCY1B2, C15orf32, NCALD, PYY, CA14, NDUFV1, SLC25A1, STX1A, WDR1, GALNT7, LRFN3, MARCHF7, PCDH17, PAH, PRIMA1, PTPRA, BCL9, CDK5,
DNMT3A, NPL, LAP3, NOS1, GBP6, SLC6A11, PGRMC1, FGFR1, UNC80, TWNK, HLA-E, PRKAG1, PHLPP1, NELFCD, ST6GALNAC3, HLA-DQB3, HPCA, SLC36A1, ACTG1, PHGDH, PPP1R2, TARBP2, FADS2, STYK1, GPR137B,
FGFBP3, MGAM, GRK3, AS3MT, GSK3A, NFASC, ATF4, NPAS2, ABCA7, QPRT, HNMT, MPIG6B, FMO3, GPRASP2, HACD2, PABPC5, IGF1, GDNF, LRFN5, SAT1, NDUFB11, HP, ITIH4, PTGDS, RIMBP2,
HTR1F, PIK3AP1, KCNIP1, OPCML, RGS7, TSPAN18, SRY, HPR, INE1, KCNF1, PNPLA2, GABRA3, SLC15A1, QRFPR, PRDM16, LMOD2, MTNR1A, OLIG1, SUGT1, LRFN1, PRKAR2B, SLC22A23, RLN3, ARHGEF10, HSPA12A,
CDH18, MSRA, BOD1, SLC12A6, CHST10, PLA2G6, SCG2, ADAR, MACROD2, SCTR, ARL5B, TRIOBP, TYR, ENTPD4, ARCN1, PPP1CB, TAGLN3, NCKAP5, SLC25A12, KCNA1, MCHR2, ARHGAP18, CTNND2, HLA-F, HCG4P11,
ALS2CL, PPP1R17, KARS1, PRKCI, ARNT2, ADSS2, ACO2, ADCY3, AFMID, SCAND2P, AKAP8, DPP10, L1CAM, FBXO45, STAU1, SOX5, CD79A, TMEM200C, SLC39A3, TMEM200A, TET1, CLDN5, SNORA29, HRH4, LRFN2,
SCAMP1, RBFOX1, ORC3, SDCCAG8, SEC24C, TSPO, EPHA4, LUZP2, NRG4, ADAMTS12, MFAP3L, CACNA1B, SERPINA13P, ULK4, FMR1, FBXL17, SLC38A2, UGT8, F2, NTM, KIAA0319, PLEKHG3, TRIM9, POU3F2, MPP3,
ADAM7, COL21A1, SLC25A11, SLC39A9, ZDHHC15, CSNK1E, CNR2, GNA15, HTR3E, HSPA4, JARID2, GPS1, JAKMIP1, ARHGEF9, RIMS3, HTR3C, ABHD6, TRDN, MYH13, NGEF, HLA-DOB, PLA2G4D, ZP3, CDC42EP3, ADH6,
IL1A, VDR, CASP3, ALB, FBXO41, XBP1, EGR1, NETO1, SETDB1, CHD8, CCDC88A, DECR1, STX12, GPANK1, PTPRZ1, GLYAT, MPG, SLITRK2, MIOS, PRSS23, GAPDH, YWHAZ, CDC42, AVPR1B, RNF5,
AGRP, SLC10A4, SULT2A1, PRKAA2, KCNQ4, NQO2, AOX1, BDH1, CHRNA6, HDAC3, SEPTIN7, GNA11, NPDC1, ENDOD1, SUCLG2, MAPK14, PSMD9, BLOC1S2, MTOR, KIF5A, HMGCS1, SNTG2, SLC39A8, ZNF157, GGT1,
APBA2, C1QTNF3, WWC1, HOOK3, NMT1, NR4A1, VAMP2, MPZL1, TNFRSF1A, GET4, DDX60, PPP2R2C, TTR, COX5A, BEGAIN, APOBEC3B, B3GNT7, UPF3A, CREM, EPHA3, MAP1B, AGA, PPEF2, FGFR2, SRC,
CFAP74, CHRNB3, CYREN, PNPO, IFIT2, HLA-B, PTGES3, SMG6, PRKAA1, SCN7A, C9orf72, GAL, NTRK2, TNR, GSTM1, MYCBP2, SGIP1, GSTA1, LHX2, SMARCA2, DCC, IFITM1, VPS39, NOVA2, ZBTB12,
ERAS, TOP3B, CHN2, NNMT, CORO1B, KCNIP3, GABRQ, NFKBID, CDH10, SPTBN4, MARK1, TMTC1, SCRG1, DPYSL3, SEMA3D, ACSM1, JUN, NSG1, CD4, PPP4C, WARS1, HAPLN3, TFAP2A, SYT6, ELANE,
KLHL21, FGF17, GPR78, CNTNAP4, NLGN4X, TOB2, SLC6A12, CARTPT, MOG, SLC36A2, TAF1, OTX1, ADAD2, USP46, NETO2, GSTT4, CTSC, GSTT1, ADH1B, PXDN, PPP5C, PZP, DNAJA2, UNC5C, PCDH18,
ADAMTSL1, PAX6, TFCP2, CRLF1, MC4R, CRHBP, GABRA5, RXRB, MARS1, TOX, PTPN12, BLOC1S6, CTCF, MT1X, TOB1, ROBO2, DDN, EN1, LBR, EXOC4, PKIA, PTPRD, PPP2CB, CFB, HPS4,
INHBE, PPP6C, NEUROD6, GFRA3, ADORA1, OTOR, SCD, GMPR, SLC36A4, KLHL1, FGF22, COG7, REM1, TUBA8, FOXD3, MGP, ALG9, KYNU, PPP3R1, CYP26C1, RNF40, PDE4DIP, CSMD2, ADAMTS2, ARHGAP32,
NEUROD1, ADCY4, SPRY4, CAPZA2, DLG2, ST3GAL1, ADGRA3, LYNX1, GPR139, POU3F1, KIF2A, GSR, SP3, DDR1, IL1RAPL1, ITPR3, HSPA12B, CNRIP1, AP2B1, LARS2, CRYZ, ZDHHC13, PSMB2, PTPN21, DAZAP1,
PKNOX2, HIRA, ABCF1, RIT2, SEMA3A, CNTN4, ADA, PNMT, PTCHD1, ATP5F1B, EXOSC3, HMG20A, MSRB2, CHST8, PYCR2, PYCR3, CCL2, GSTA3, BCO1, CSF3, PPP1CC, MASP2, GSTA2, GSTA4, DPP6,
SLC1A7, ALDOC, B3GNT1, ADCY7, MYO9B, GNAI1, C4B, KIF13A, FUT8, MDGA2, BAG3, SERPINB6, CTSK, EPRS1, FXYD1, CHRM2, PPEF1, CPNE3, NPY1R, SLC36A3, SIRT1
